histone H3K36 methyltransferase activity (GO:0046975)
Mus musculus, miEAA, GO Annotations indirect mature

microRNAs (52):
mmu-miR-129-5p mmu-miR-124-3p mmu-miR-1195 mmu-miR-758-3p mmu-miR-7b-5p mmu-miR-466f-3p mmu-miR-324-3p mmu-miR-466i-3p mmu-miR-19b-3p mmu-miR-410-3p mmu-miR-675-3p mmu-miR-466e-5p mmu-miR-669m-3p mmu-miR-344d-3p mmu-miR-340-5p mmu-miR-96-5p mmu-miR-344e-3p mmu-miR-5099 mmu-miR-1187 mmu-miR-297c-5p mmu-miR-3471 mmu-miR-590-3p mmu-miR-34b-5p mmu-miR-5101 mmu-miR-3087-3p
mmu-miR-297a-5p mmu-miR-362-3p mmu-miR-329-3p mmu-miR-3098-5p mmu-miR-511-3p mmu-miR-30e-5p mmu-miR-15a-5p mmu-miR-466a-5p mmu-miR-709 mmu-miR-17-5p mmu-miR-692 mmu-miR-24-3p mmu-miR-541-5p mmu-miR-183-5p mmu-miR-204-5p mmu-miR-5135 mmu-miR-451a mmu-miR-297b-5p mmu-miR-362-5p mmu-miR-301b-3p mmu-miR-211-5p mmu-miR-188-5p mmu-miR-759 mmu-miR-1198-5p mmu-miR-201-5p
mmu-miR-298-5p mmu-miR-466p-5p
